Organism: Homo sapiens
Source: Enrichr library Rummagene kinases
Set type: gene sets mined from supplementary tables of open-access papers
Resource: https://rummagene.com/

Genes (74):
- ABCB1 (ATP binding cassette subfamily B member 1)
- ABCG2 (ATP binding cassette subfamily G member 2 (JR blood group))
- ABL1 (ABL proto-oncogene 1, non-receptor tyrosine kinase)
- ACVR1 (activin A receptor type 1)
- ACVR2A (activin A receptor type 2A)
- ACVRL1 (activin A receptor like type 1)
- AURKA (aurora kinase A)
- AURKB (aurora kinase B)
- BCR (BCR activator of RhoGEF and GTPase)
- BLK (BLK proto-oncogene, Src family tyrosine kinase)
- BMPR1A (bone morphogenetic protein receptor type 1A)
- BMX (BMX non-receptor tyrosine kinase)
- BRAF (B-Raf proto-oncogene, serine/threonine kinase)
- BTK (Bruton tyrosine kinase)
- CDC42BPB (CDC42 binding protein kinase beta)
- CDC42BPG (CDC42 binding protein kinase gamma)
- CSF1R (colony stimulating factor 1 receptor)
- CSF2RA (colony stimulating factor 2 receptor subunit alpha)
- CSK (C-terminal Src kinase)
- CYP1A1 (cytochrome P450 family 1 subfamily A member 1)
- CYP1A2 (cytochrome P450 family 1 subfamily A member 2)
- CYP1B1 (cytochrome P450 family 1 subfamily B member 1)
- CYP3A5 (cytochrome P450 family 3 subfamily A member 5)
- DDR1 (discoidin domain receptor tyrosine kinase 1)
- DDR2 (discoidin domain receptor tyrosine kinase 2)
- EFNB2 (ephrin B2)
- EGFR (epidermal growth factor receptor)
- EPHA2 (EPH receptor A2)
- EPHA3 (EPH receptor A3)
- EPHB2 (EPH receptor B2)
- EPHB4 (EPH receptor B4)
- EPHB6 (EPH receptor B6)
- ERBB2 (erb-b2 receptor tyrosine kinase 2)
- ERBB3 (erb-b2 receptor tyrosine kinase 3)
- ERBB4 (erb-b2 receptor tyrosine kinase 4)
- FGFR2 (fibroblast growth factor receptor 2)
- FGFR3 (fibroblast growth factor receptor 3)
- FLT1 (fms related receptor tyrosine kinase 1)
- FLT3 (fms related receptor tyrosine kinase 3)
- FYN (FYN proto-oncogene, Src family tyrosine kinase)
- HCK (HCK proto-oncogene, Src family tyrosine kinase)
- HSPA8 (heat shock protein family A (Hsp70) member 8)
- HTR2A (5-hydroxytryptamine receptor 2A)
- JAK2 (Janus kinase 2)
- JAK3 (Janus kinase 3)
- KDR (kinase insert domain receptor)
- KIT (KIT proto-oncogene, receptor tyrosine kinase)
- LCK (LCK proto-oncogene, Src family tyrosine kinase)
- LIMK1 (LIM domain kinase 1)
- LIMK2 (LIM domain kinase 2)
- LYN (LYN proto-oncogene, Src family tyrosine kinase)
- MAP2K1 (mitogen-activated protein kinase kinase 1)
- MAP2K2 (mitogen-activated protein kinase kinase 2)
- MAP2K5 (mitogen-activated protein kinase kinase 5)
- MAP3K1 (mitogen-activated protein kinase kinase kinase 1)
- MAP3K7 (mitogen-activated protein kinase kinase kinase 7)
- MAP4K4 (mitogen-activated protein kinase kinase kinase kinase 4)
- MAPK14 (mitogen-activated protein kinase 14)
- NR4A3 (nuclear receptor subfamily 4 group A member 3)
- PBK (PDZ binding kinase)
- PDGFRA (platelet derived growth factor receptor alpha)
- PDGFRB (platelet derived growth factor receptor beta)
- RAF1 (Raf-1 proto-oncogene, serine/threonine kinase)
- RET (ret proto-oncogene)
- RIPK2 (receptor interacting serine/threonine kinase 2)
- SRC (SRC proto-oncogene, non-receptor tyrosine kinase)
- STAT5B (signal transducer and activator of transcription 5B)
- STK4 (serine/threonine kinase 4)
- SYK (spleen associated tyrosine kinase)
- TGFBR1 (transforming growth factor beta receptor 1)
- TNIK (TRAF2 and NCK interacting kinase)
- TNK2 (tyrosine kinase non receptor 2)
- WEE1 (WEE1 G2 checkpoint kinase)
- YES1 (YES proto-oncogene 1, Src family tyrosine kinase)

Set: PMC9749824-Table 5.xlsx-Sheet1-FGFR1 FGFR1
Study: PMC9749824
